Organism: Mus musculus
Source: RegNetwork

Targets (52):
- Ppargc1a (peroxisome proliferative activated receptor, gamma, coactivator 1 alpha)
- Med21 (mediator complex subunit 21)
- Wnt10b (WNT family member 10B)
- Esrrb (estrogen related receptor, beta)
- Med16 (mediator complex subunit 16)
- Tfcp2l1 (transcription factor CP2-like 1)
- Tgfb1 (transforming growth factor, beta 1)
- Cdk8 (cyclin dependent kinase 8)
- Med30 (mediator complex subunit 30)
- Cebpa (CCAAT/enhancer binding protein alpha)
- Egr2 (early growth response 2)
- Tnf (tumor necrosis factor)
- Rxra (retinoid X receptor alpha)
- Ccnd3 (cyclin D3)
- Hdac3 (histone deacetylase 3)
- Ncoa6 (nuclear receptor coactivator 6)
- Med31 (mediator complex subunit 31)
- Cd36 (CD36 molecule)
- Pparg (peroxisome proliferator activated receptor gamma)
- Med1 (mediator complex subunit 1)
- Pck1 (phosphoenolpyruvate carboxykinase 1, cytosolic)
- Cebpb (CCAAT/enhancer binding protein beta)
- Ep300 (E1A binding protein p300)
- Med17 (mediator complex subunit 17)
- Med13l (mediator complex subunit 13-like)
- Med28 (mediator complex subunit 28)
- Med12 (mediator complex subunit 12)
- Med11 (mediator complex subunit 11)
- Plin1 (perilipin 1)
- Tbl1xr1 (Tbl1x/y related 1)
- Med10 (mediator complex subunit 10)
- Klf4 (Kruppel-like transcription factor 4 (gut))
- Med18 (mediator complex subunit 18)
- Med23 (mediator complex subunit 23)
- Med7 (mediator complex subunit 7)
- Smarcd3 (SWI/SNF related BAF chromatin remodeling complex subunit D3)
- Med27 (mediator complex subunit 27)
- Lep (leptin)
- Ncoa3 (nuclear receptor coactivator 3)
- Tgs1 (trimethylguanosine synthase 1)
- Med19 (mediator complex subunit 19)
- Wnt1 (WNT family member 1)
- Med14 (mediator complex subunit 14)
- Med26 (mediator complex subunit 26)
- Fabp4 (fatty acid binding protein 4, adipocyte)
- Lpl (lipoprotein lipase)
- Med15 (mediator complex subunit 15)
- Cdk19 (cyclin dependent kinase 19)
- Thrap3 (thyroid hormone receptor associated protein 3)
- Adipoq (adiponectin, C1Q and collagen domain containing)
- Med4 (mediator complex subunit 4)
- Med25 (mediator complex subunit 25)

Regulator: Med13 (mediator complex subunit 13)
